Relations of Homo sapiens SELENOI in MSigDB transcription factor motif sets, through Pathway Commons

SELENOI has its expression controlled by ESRRA; FOXO4; GCM1; HNF4A; LEF1; NR2F2; NRF1; PAX2; PITX2; PPARA [PMID 19710929].